MYB33 (AT5G06100) (part 3 of 5)
Arabidopsis thaliana, AGRIS AtRegNet

DAP-seq targets, PMID 27203113, continued:
AT5G51730, AT1G11145, AT5G47480, AT4G28840, AT5G35950, AT3G56540, AT4G10280, AGO9, AT4G03090, AT3G60730, AT1G72210, scpl35, DREB2C, ESM1, B73, TBL4, AT1G15800, AT5G07571, AT4G10845, AT1G22540, U2.3, AT4G35500, EMB2786, AT5G65676, AT3G19440,
AT1G09026, AT1G77746, AT1G64590, ARA7, UBQ7, AT2G25430, RLT2, AT2G04100, AT5G13181, AT2G37110, SUVH6, AT1G74060, AT5G20840, AT1G78400, AT1G50070, AT3G10320, AT4G12940, AT3G29033, RBL6, AT3G55960, EMB3136, Cpn60alpha2, AT5G01215, AT1G66345, LTP4,
KUF1, AT1G14650, AT5G15120, AT5G38910, ALD1, NPQ7, ARF10, ADG1, AT2G43371, AT2G41233, AT2G14700, AT5G52500, AT2G41225, DIS2, AT1G67340, AT1G02136, ACO2, AT5G26220, AT1G28280, EMB1135, AT5G63270, AT2G43490, AT4G33145, AT2G02835, AT2G28140,
MHX, AT4G26830, emb2742, PRA1.G2, AT1G66620, CYP78A10, TPS2, AT5G43745, AT5G54530, AT1G32650, MEE55, AT2G01900, WRKY47, OPR3, LCR41, XRN4, AT3G56510, AT1G51350, AT4G01915, AT4G13840, AT1G68400, AOC3, AT3G53950, AT3G50620, AT3G21338,
PAE2, AT1G14160, ROPGAP3, ATCSLA09, MYC4, AT3G03060, PLP8, AT3G57840, LPPgamma, ALC, AT1G11690, CHX4, CAF1b, MYC3, STY8, NPH4, CYP98A9, RIC6, AFH1, AT4G15765, AT2G13980, RALFL8, AT5G18730, AT2G39870, AT3G20430,
CYP94C1, AT3G26934, SUO, NRT2.4, AT3G01010, MYB47, AT4G30600, MPK17, AT1G19380, CESA1, AT5G26960, AT3G19895, AT1G60370, AT1G48460, AT2G28320, BI1, AT5G19250, AOX1B, IMPL1, FAR6, GRXC2, AT1G03100, RTE1, RPS11-BETA, AT3G15350,
AT1G27890, NF-YC13, AT4G19380, AT5G23910, AT1G14048, GSTU3, IPT5, WNK4, AT3G02670, CYP71B21, CO, APC1, UMAMIT31, AT4G12680, CPL5, APT3, B70, CYP705A12, AT1G31550, AGP24, TI2, AT5G63410, AT1G55930, AT3G50170, AT5G04960,
AT2G03740, CYP71B19, AT1G67540, ABCG25, AT3G18720, KNAT7, CDT1B, AT5G35930, CRLK1, GH9B16, AT2G03350, AT1G61795, AT3G48344, AT4G40070, PHL1, PME44, AT5G42210, NHL8, GLYI8, MEE21, AT5G42860, AT5G27010, AT3G45320, AT1G51200, AT1G15620,
AT2G06380, AT3G26130, AT3G33595, ADK1, ABCG6, WAKL5, AT4G30760, AT3G24070, AT3G24542, ftsh3, AT2G02515, UBP26, AT5G49301, AT1G62870, PRMT10, PPC3, AT3G42557, AT1G01115, RLP15, MGP, AT5G62840, BBX27, AT4G32620, MYB68, AT1G08180,
AT1G36915, AT2G11135, STT3A, AT2G26200, MEE26, AT3G02430, ALDH11A3, AT4G33500, VLN2, AT3G62730, AT4G19420, AT2G44660, AT5G58620, AT2G30100, AT1G67670, LATE, AGF1, AT3G46658, AT1G48360, AT2G33250, DAG2, UNG, AT3G30705, AT5G26848, AT2G42550,
AT2G07530, ATN, ML4, AT4G31320, AT3G63210, Toc90, GulLO2, AT4G23540, NHX2, AT1G30475, AT5G18940, IQD13, IQD26, pde194, TRH1, HAI1, AT3G42910, AT5G10530, SEC3A, AT5G57130, AT1G19600, AT3G45470, APL, AT2G38255, AT3G30834,
FUT13, AT1G32920, AT4G02910, PRXCA, AT3G26610, AT4G01895, MTN1, AT1G54020, AT5G07710, AT4G28405, ALPHA-SNAP2, AT3G15180, AT5G01710, ADF1, AT5G38393, AT4G36000, AT1G63820, TT12, AT3G20760, AT2G17060, IQD6, DOF4.3, MAP70-2, AT2G16955, AT1G07760,
PHT1;1, CNGC4, MYB53, AT1G18745, SCL8, AT5G53270, AT4G21060, AT1G23220, AT4G00955, ACD6, RPB5E, AT1G52770, AT1G49050, AT2G23300, AT5G02920, AT1G13830, BRG2, FQR1, AT4G21323, HSK, AT1G34420, AT1G76405, AT5G35605, GDPD6, AT2G42180,
AT1G32172, LCR5, AT3G18760, PBB1, AT1G56060, AT4G10550, AT1G21920, AT4G35030, AT4G15240, AT1G66660, ACHT1, AT3G50810, AT3G61090, AT2G45610, AT1G68500, AT4G10695, BZO2H3, AT1G76520, UBP19, LOX1, STOP1, RBP31, AT1G22000, AT5G28145, MEE11,
ORA47, AT4G08610, AT1G49520, APL3, AT5G62330, AT3G13420, SIB2, AT5G53590, NAC074, UTR2, AT1G15540, AT5G51080, IMPA-1, AT4G30180, ATPMEPCRD, AT5G44760, AT3G42220, PLC9, AT2G02795, TRM15, AT1G54500, AT2G47720, HB21, AT4G29100, AT5G07810,
AT5G30060, MIR390a, AT3G61540, TDR1, AT1G52191, ARR7, MYB6, CBF1, bZIP3, AT5G01420, LBD16, AT3G42280, ERA1, AT1G78110, AT2G05812, AT3G23310, PnsL4, AT1G04501, AT4G39830, AT1G26976, AT2G10555, AT1G48325, AT2G16005, AT5G37230, LEW3,
AT1G27620, scpl22, BXL2, AGL12, AT2G04490, AT2G29030, AT2G18720, AT5G49280, AT1G47495, AT3G43050, TBL24, AT1G12670, AT3G45242, AT3G59310, AT5G20310, AT1G51670, AT5G11550, AT4G38650, AT4G00124, Lhca6, AT1G67238, AT5G35405, AT5G58570, GlcNAc1pUT2, AT3G27321,
BAM1, AT1G70820, CRCK3, ATCHX7, AT4G12115, AT5G66830, RNR2A, AT2G37870, AT1G22800, AT5G28495, AT3G55540, AT2G26695, AT5G28620, CPSRP54, AT4G24780, AT4G10730, AT2G15630, AT2G32750, AT5G23920, AT1G22230, ABCG27, AT2G18490, AT1G52490, AT1G62130, AT3G42800,
AT3G28660, AT1G17360, NUP1, AT2G22370, AT1G49230, PPX2, HAI2, AT5G36990, NDT1, AT3G21295, NSP4, AT5G55050, AT3G59190, AT1G56300, PGSIP5, AT3G43315, AT1G71950, AGP20, AT4G39700, AT2G02700, AT5G51790, AT2G30930, FADA, WPP2, AGO10,
PKDM7D, AT1G56423, AT1G06710, GLR2.8, LEA, AT5G53940, AT2G22460, AT4G07496, AT1G53366, AT3G02880, PGL2, AT5G67550, AT5G44050, SBT3.12, AT2G01710, AT5G07910, AT2G03960, AT4G19220, NUDT8, GLP10, AT5G64735, GH9B14, 3BETAHSD/D2, AT1G05930, EIF4B2,
AT4G30490, AT1G80020, PLP1, AT1G34470, LURE1.6, PUCHI, AT4G06522, AT3G52920, AT1G73470, AT2G37810, AT4G34180, AT2G31480, SVR1, CLV1, AT5G16900, AT5G16590, AT2G25280, AT1G51790, AT5G03020, AT3G03670, AT1G06320, AT1G04150, CHR4, AT3G26935, AT1G62095,
AT2G37370, AT5G27606, AT5G03140, AT4G40042, SPL5, AT4G16670, CYCB1;5, ORP4B, CYP71B22, NSP1, VLN4, AT5G55970, AT1G71180, AKR4C10, AT3G17410, AT2G20100, AT1G01225, AT5G38396, HTA7, ADL6, DOF4.7, AT5G40640, AT1G19086, RTFL17, AT1G37120,
AT4G03820, AT1G58055, AT3G42190, AT5G51510, AT1G77600, AT5G41685, NDA1, AHG11, AT2G40430, AT3G21290, AT3G15470, emb1997, AT3G27473, SERPIN1, AT3G58950, DFB, AT1G23470, PPD5, AT2G17990, AT5G14330, GSTU12, AT5G38895, BGLU22, OFP16, AT2G17033,
AT2G41450, AT3G19890, HAG2, AT1G29000, AT5G50120, DRT102, SRO4, AT1G16825, HMG, AT1G48670, AT5G05320, NPY3, AT3G51530, CYP79C2, AT1G03982, AT3G53990, AT3G25572, AT2G42330, AT2G05632, AT1G16489, AT3G09405, ORP1C, AT3G49725, AT3G62180, LACS8,
BSL3, AT1G62370, DNF, GLR2, GASA5, AT4G08380, AT4G27850, WEB1, AT4G24710, HB27, AT4G02200, AT3G60150, AT5G22860, AT4G37510, ACT11, AT4G19865, AT5G56220, AT1G80510, AT5G50370, AT3G19390, UMAMIT37, AT2G11240, AT1G10538, AT3G29265, BIGYIN,
MGT2, AT1G16950, MBF1C, MSH7, AT2G33180, AT1G22460, ITN1, AT3G30160, AT2G38480, AT4G29710, GGT1, AT2G44730, AT4G04120, LBD21, MAF3, MIR866, AT5G25790, AT3G07340, AT2G43160, AT3G21781, AT5G26720, AT3G08820, ARC6, XYL1, FAF1,
AT4G27590, AT1G11780, AT4G24805, AT5G38200, AT5G39493, GLX2-1, AT1G71690, TPS03, AT5G64120, AT4G22485, AT2G33430, AT4G38120, AT1G59660, TED6, AT1G26860, AT4G01960, AT1G50470, AT5G52901, AT1G21370, GLIP6, SURF1, AT3G59845, AT2G18310, AT5G19095, AT2G07180,
AT2G37440, MYB104, GP ALPHA 1, MIR394b, AT4G30100, AT1G76440, AT1G14960, AT2G01460, AT2G24240, AT3G59680, AT3G19430, AT1G67856, HVA22G, EHD2, ASIL2, AT3G50640, ATG8C, AT2G24680, AT3G21330, NUC, RMI1, AT3G61678, AT5G54480, AT1G43810, AT5G38040,
TGA6, SAHH2, CRK19, FUS12, EXL2, AT3G28695, EMB2024, AT3G57450, AT4G08028, AT2G40316, AT4G12130, AT4G08310, AT3G15518, AT2G26790, LOG1, AFR, AT3G52320, AT1G46840, AT2G40010, AT3G60370, PDCB4, HMGB3, ABF1, BCA5, AT5G64710,
ETP1, AT1G53180, AT4G03480, AT1G14170, MIR834, AT5G53742, CPN20, CPL4, AT5G46010, ABCC12, AT5G52930, RLP32, AT1G72125, PIPK10, MYB120, WAK2, WRKY71, AT1G49740, MLO7, AT1G15810, AT1G19835, AT4G20250, YUC2, AT5G19440, ATPQ,
AT2G17036, MLO14, AT3G05746, AT3G57470, AT3G42680, AT5G56370, SAG21, RAN1, AT2G15830, DAF1, AT5G14650, RPL3P, RABA6a, OLEO3, OWL1, AT1G04830, AT5G39520, BRC1, AT5G47950, AT1G49475, AT1G19680, AT3G04600, EXO70H3, AT5G61240, TPS14,
AT4G06549, AT5G65340, AT4G11211, AT5G41670, AT2G05755, MYB113, LQY1, AT3G01060, LCR76, AT5G55860, AT5G63905, MCM3, GDI1, ABCI8, AT2G21727, ADPG1, AT2G17500, AT5G60680, KMS1, scpl30, AT4G08345, AT1G56610, AT5G39330, AT5G05657, RNL,
WOX10, AT4G08430, AT1G76954, JAL34, SUS5, AT5G59700, AT3G29789, AT3G07620, CYCA1;2, CAM5, VFB2, LCR69, AT3G19230, AT3G27327, SETH3, AT2G47640, ACL, MIR172c, AT5G49334, AT5G21900, AT2G17740, AT1G56630, NAC057, AT5G28052, AT5G14700,
SHV3, RGF5, MBD11, SNRNP-G, PAO5, AT5G25270, AT3G57320, PPC4, AT3G45710, AT1G08125, ARR9, AT5G51370, AT1G28190, AT2G22942, AT4G36180, PDF1.2, CYP96A10, AT1G27200, AT2G36320, AT2G46380, AT3G61370, AT5G37930, AT1G56120, AT4G18540, AT3G47490,
AT3G10060, NPY5, AT3G55390, RR10, HSP81-2, AT5G54620, AT2G16520, AT1G13195, AT5G40700, MIR157a, AT5G47400, AT3G46080, HAC2, NUDT21, AT3G50730, UKL2, AT1G77405, EXPA8, PPK1, AT1G21220, CLE5, AT3G27809, AT2G34170, AT3G51057, CRK23,
PEPC1, AT4G07915, MLO15, AT3G17280, AT3G44718, AT1G46552, AT3G44400, AT5G07030, ATLIG4, MIR869, AT1G69485, CPL2, KCS1, AT3G17500, AT1G33080, VRN2, AT2G19130, AT4G23030, AT2G37480, CLL1, AT5G18470, AT5G51740, AT1G77145, RLP45, AT5G50175,
AT5G53420, HUA1, AT4G26540, CLE20, PDLP2, AT3G32391, COPT3, AT1G50670, MMZ2, AT5G67610, AT2G07791, AT5G28262, AT2G14490, AT4G19460, AT1G78060, AT5G65380, At1g78690p, AT3G26605, JAR1, AT3G54740, AT5G06110, YKT61, AT3G28800, MURE, GXM3,
OEP37, AT3G13435, CSR1, AT5G63087, PIP2E, XTH32, AT5G66607, NHX8, AT5G42955, emb2004, CIA2, AT2G35140, LAC12, AT1G12490, MES16, WRKY43, SNAP33, AT2G46690, AT3G52480, PRR5, UGP1, AT1G74840, AT5G59210, SEU, PUB12,
AT1G23710, AT3G62260, AT4G16850, ATG8E, AT2G31790, AT1G63300, AT5G16550, AT1G56720, CXIP4, CIPK13, AT1G75000, ATAF2, AT5G39910, AT4G17505, WRKY39, GSL11, AT5G15430, AT1G52820, AT3G13228, ASL1, AT4G19191, AT5G42965, AT3G62780, AT3G17520, AT5G64270,
SQD1, AT5G57010, AT2G16870, IDH-IV, AT2G18270, scpl33, AT1G62190, AT1G50770, AT5G01712, AT1G67950, AT4G18650, AT5G62750, AAT, VTC5, RLP3, AT1G18980, AT4G03740, ST2A, AT5G23235, AT3G48510, AT1G57906, AT5G15815, ARP4A, AT1G55964, EER4,
AT1G73340, AGL33, TED7, AT3G54290, AGO7, BRL2, AT1G35190, DOF2.4, AT4G27570, AT4G11040, AT2G43600, IDD4, AT5G18330, SPCH, Hsp81.4, AT1G34315, SLK1, SMC5, emb2458, ABCG4, MCCA, AT1G68340, AT4G00890, AT2G45860, AT1G54095,
AT4G02487, AT1G21510, AT3G06680, EXO70D3, SULTR3;4, BZIP61, EXO70D1, AT3G15810, AT1G17540, FAD6, AT3G57070, MIR398c, AT3G59110, AT1G62310, AT1G02391, AT5G34930, AT3G45050, AT2G29590, TPR14, AT5G46730, M10, AT4G14620, AT1G48230, AT4G32060, PIRL2,
AT1G76240, AT1G78230, UGP3, ZAT, AT2G35345, AT1G67690, AT3G23160, CIPK3, AT3G42690, HB23, AT4G04980, SCAR4, ERF7, AT4G32475, MUM2, AT5G05130, AT5G41950, ROXY2, AT1G63730, AT5G04780, AT1G31274, AT1G72460, AT2G35180, BAS, AT5G24350,
AT5G26345, AT4G33467, CSK, ALDH3F1, HSL1, AT2G40520, AT1G27530, AT2G30760, AT2G05920, AT1G60000, TSD2, WRR4, AT3G49930, AT5G67460, TOP1ALPHA, AT4G19500, AT5G23480, AT5G22540, STP1, AT1G75720, AT5G26080, ZFN2, AT5G63350, DJ1A, AT1G09400,
ATL8, AT1G34360, AT4G31790, AT1G29980, AT3G05602, MAML-4, PRPS20, AT3G26235, AT1G19115, AT1G26370, AT3G13990, AT5G12980, AT1G56150, LSM8, AT5G12460, 4CL8, AT5G25320, AT1G29600, UMAMIT13, AT4G32370, AT1G42420, AT4G20300, AT3G28850, PHS2, AT5G15520,
AT5G37470, AT3G30813, AT3G28157, ARR4, AT3G11420, AT5G27095, AT5G67170, AT3G19910, GATA7, AT4G30390, AT3G08520, AT1G55045, AT4G39952, AT2G47320, AT5G02720, AT2G21385, AT4G18690, AT5G51540, AT5G19510, PRP40C, AT1G26540, AT5G19190, AME3, GPT, AT1G51355,
ARL1, AT1G53163, FAS1, AT3G12915, ABI1, AT1G61685, AT3G50674, AT2G01175, AT3G49210, SCD1, AT5G62820, NPY4, AT3G54790, AT3G56408, AT1G58420, AT5G49090, AT4G11945, AT5G59740, PES2, A/N-InvC, AT5G62030, AT4G01897, CYP82C3, AT1G34040, LNG1,
AT1G72570, AT2G36370, AT2G19390, AT3G06470, AGL91, AT3G61723, GGPS4, BGAL7, AT2G07788, AT3G62097, AT5G52882, SEC14, PUM24, AT5G66430, SWI3C, ICK1, AT3G53970, AT5G52815, AT1G33120, MYB32, AT1G66810, AT2G20060, MCM9, AT4G31810, IKU2,
PIE1, AT1G02770, AT3G58930, AT5G49152, AGP23, emb1507, AT3G16530, AT3G16840, ACS8, TAPX, PMEPCRF, AT1G68935, AGP15, AT5G46560, AT4G10060, GRF8, AT4G27435, SLD1, AT5G47050, MYR2, CRK25, AT1G15825, SCRL12, MEF9, AT1G76010,
HYP1, AT1G32110, AT2G45685, AT5G44950, AT2G45434, PFD1, AT1G75670, AT4G00350, LGT5, AT1G14688, AT1G10300, MIPS3, AFB5, PSRP3/1, AT1G23300, AT4G15840, AT3G28650, NG1, XTH25, CGL1, LSH6, AT3G27180, AT5G37475, MYB28, AT1G56040,
NSN1, AT4G08780, AT2G45750, SDG2, AT5G67430, AT3G06995, ARP9, PGSIP6, KNAT6, PIN4, AT2G21990, AT3G61700, AT5G04420, ACX6, PPDK, AT2G30230, AGL53, AT4G06599, AT5G07950, MYB3, AT5G40190, AT3G19615, AT5G66558, AT3G24740, DECOY,
AT4G18425, AT3G60300, AT3G07250, AT4G11440, AT5G41500, AT2G47780, DMP2, AT3G39230, AT1G41820, AT4G20040, AT3G42860, AT3G63390, AIRP1, AT4G22666, ATG12A, AT4G07693, AT2G16660, AT5G18490, AT5G42440, PRR7, AT1G03760, HSF3, AT2G46420, bZIP68, AT5G01542,
CYP82C2, WOX11, AT5G60335, AT4G35510, RHS8, SQS2, NAKR3, LIP1, COP9, KCS20, AT4G02660, LIF2, MEE62, AT2G29790, SGR2, AT5G59600, AT3G19880, AT4G22580, SPX2, AT1G65010, EMB1025, ASD2, AT3G04220, AT1G21050, AT5G53220,
AT5G43150, AT5G57670, AT5G37940, ERF4, MEKK1, AT3G60610, AT1G15850, AT4G36925, AT3G59130, CID10, AT2G01640, AT3G05610, AT1G12600, ML1, EDA31, AT3G06280, AT4G06558, AT5G25820, MYB2, DGL, RMA3, GXMT1, AT2G43220, AT3G22800, AT2G15780,
AT5G08320, AT5G57790, AT4G16770, BSH, AHL20, AT2G33550, AUF1, CRK5, AT4G04520, RHS16, AT5G26990, AGL92, AT5G66250, AT3G14160, AT4G20430, MYB9, AT5G66940, AT5G34780, AT5G23540, TRM10, QWRF4, AT3G31930, AT3G43586, AT1G58248, AT5G47229,
AT3G49140, EMB3129, AT3G23550, AT2G02670, AT1G30540, AT2G20380, PLT1, AT3G20975, AT4G37860, MYB26, AT5G49780, AT1G04840, MIR419, AT3G62270, AT3G11690, AT5G45280, AT5G28897, AT1G26490, sks12, hemb2, AT1G26590, AT4G27930, AT1G02740, AT2G26190, AFP1,
AT5G62910, AT2G33620, TRX1, NIK3, AT5G65170, MEE18, AT3G46110, AT1G44085, GLIP2, AT3G51720, ERF6, RTFL7, NAMT1, MNP, LSH1, AT1G06470, WAKL2, AT2G33360, SARK, FMO GS-OX4, AT5G24760, LPPbeta, EMB2768, QC, CRK34,
IAA33, DOF4.4, AT1G74870, AT2G27830, MYB49, DCP5, ABCI14, AT2G16930, ELF4-L3, AT4G36820, LPA3, PRL, AT4G33550, AT1G17145, AFP2, AT1G27880, TUB1, VGDH2, CAF2, TED4, AGL18, AT5G47440, AT5G28712, AT5G59650, ABCB11,
AT3G48208, ABCF3, AT1G33055, AT5G32470, MYB33, GLC, AT5G47890, AT4G02840, AT3G13677, AT5G50860, AT4G18450, AT2G07520, AT3G58610, KIN10, GH9C3, AT4G13000, AT3G15700, LFR, AT5G60580, IDD2, AT2G14045, AT1G56130, AT5G38760, TMT3, AT5G36280,
AT2G43030, PFD5, AT3G11210, AT1G65200, AT2G14290, AT3G22980, AT1G73325, GSTL3, AT4G05136, UBQ9, EIF2 GAMMA, AT2G40745, LCR14, alpha-ADR, SUS6, AT5G07650, ESR1, AT4G25370, NRT2.6, CPSF73-II, AT5G57120, AT3G25410, AT3G28840, AT4G02040, RSL2,
AT3G28440, AT5G47690, AT1G30757, XTR6, UBQ10, GDU3, AT3G62650, AT2G30550, AT1G55030, AT5G45190, CRF4, TI1, AT3G09375, TGG1, AT2G10950, AT1G45904, AT1G80580, WRKY38, AT5G35339, AT3G06640, AT5G37920, AT1G52855, AT1G76350, MEE48, LCR42,
AT5G28469, AT5G11242, RGLG1, AT3G45740, AT4G04070, AT5G45960, AT1G28500, AT4G35220, scpl5, AT3G27950, AT3G09100, AT5G53230, Lhca5, AT5G40460, AT5G04238, MYB115, TIR, AT4G40030, MLP168, TH8, AT1G26208, AT3G20270, NOL, AT1G34640, AT3G21770,
AT1G04910, IQD16, AT1G69430, AT3G14200, AT5G26670, tny, AT5G33382, AT5G11070, PEN1, AT4G23364, MAN6, AT5G56460, UMAMIT14, AT2G04300, PHOT2, AT4G34950, AT5G14470, ARC5, SRD2, AT2G37478, HB-2, WNK1, AT2G22660, AT1G78520, GLR2.7,
NAC053, XRN3, AT1G27850, AT3G12100, SAPX, AT2G46040, AT3G52905, AT5G35688, AT1G51550, CUL2, PSBY, PXY, AT5G16380, AT4G20730, AT5G45310, AT5G26233, GUS2, AT5G51490, AT1G20150, SWC2, AT1G04810, AT5G27771, MSL2, CPC, AT2G04070,
AT4G17998, AT5G09463, AT3G50651, AT1G27160, AT2G38025, LGT9, AT2G42910, CRF3, AT2G32487, AT1G68930, AT2G33350, AT4G26340, AT4G36500, AT1G31390, AT1G02990, AT1G27290, AT3G02160, AT5G60310, AGL94, AT3G57250, CRK13, AT2G22070, RBL, NUFIP, AT5G35965,
AT3G20590, AT3G49645, CYCB2;1, AT3G59740, AT4G05470, CRD1, LTL1, PLC1, MMH-1, AT5G57210, AT1G52960, AT4G33985, TZP, NAC032, CYCH;1, AT4G36791, AT3G13180, CYCD4;2, AT4G00940, AT4G38670, ACX3, AT4G06579, ACBP2, AT1G72620, NEK4,
AT1G49800, AT5G35995, GLIP5, AT4G37480, HSFC1, AT5G23400, AT3G12880, AT5G61090, SLD2, AT2G39725, AT3G11930, TSO1, AT1G44840, AT1G33200, AT2G43880, HSL2, MIR162a, AT1G43666, AT4G10910, AT5G37130, AT5G08390, AT3G60780, MAKR5, DGL1, TCP12,
LSH2, EARLI1, AT3G02910, AT5G17720, AT1G69110, AT1G72852, PAA2, HIPP25, AT5G19700, NIP6;1, AT3G02840, AT3G16660, AT5G62460, AT5G54062, DiT1, CYP81H1, AT1G55550, TBL12, ABA2, CIPK22, AT3G45755, FIP2, AT5G07685, RABA6b, SPPA,
ENODL2, MYB20, AT2G24696, AT1G60670, TRFL2, AT1G32810, CKA3, AAE15, AT4G17840, AT1G18470, AT4G37210, AT2G21930, AT4G13400, AT5G18950, CYP735A2, AT1G01830, FPA, GORK, AT5G14210, AT3G25480, AT5G46940, ABCC5, AT1G78170, ALA3, LON2,
DI21, FH3, AT3G07010, AT1G73700, AT5G59050, AT2G06580, AT5G01940, AT1G35890, MEF8, NHX3, AT5G39535, AT3G60090, AT5G10560, AT5G64816, NRPB9B, AGL102, AT3G57460, DAZ1, AT2G23870, AT1G53950, AT5G30495, AT4G29980, AT3G05220, AT3G17130, LOG5,
AT5G26610, NAC080, AT4G33585, AT3G24600, TAAC, AT1G22067, MIR168b, ROD1, AT4G15750, AT3G44770, MYBL2, NIC3, AT2G44735, AT1G66920, ACX4, AT5G26110, NUB1, AT4G00700, AT2G11690, ECT11, ABCG26, AT2G35382, MSL10, AT4G24700, AT1G60783,
AT4G03300, AT3G01085, UMAMIT39-psi, AT3G03270, AT5G60190, AT5G22020, AT5G49370, Rap2.6L, AT5G28515, AT5G03390, SHH2, PIP1A, ICR1, AT2G18850, AT1G10850, AT2G31725, AT1G02460, AT3G46250, AT1G72170, AT2G10608, AT5G32613, NUDT5, AT2G19090, PP2A, VAB3,
MYA1, AT1G29760, NIT3, GLP8, AT4G04880, AT3G22142, SDH6, AHL19, AT5G13260, AT2G23020, AT3G08870, AT2G46620, LEJ1, AT5G22850, AT4G10790, AT3G57730, AT3G15860, AT4G06752, AT2G16365, PAR1, LSH7, AT4G12840, AT3G54270, AT2G17000, AT4G14930,
NET2C, AT2G15870, AT2G37750, SP1L2, SPT1, NPY2, AT5G43440, AT3G48950, AT3G59540, AT4G29870, AT2G17695, AT5G34925, AT3G50350, AT4G39170, AT4G17085, AT1G33490, RR12, ABCC1, AT4G10300, AT2G24440, AT1G12650, AT5G37690, AT4G01460, AT3G28990, AT2G28755,
AT4G18850, ZFN3, CHX19, AT5G38700, AT1G72180, AT1G76270, AT5G40400, AT5G08760, KCS11, AT1G05920, AT5G65920, KCS21, EXPA12, AT5G43530, AT5G28141, AT4G37445, AT1G68710, AT5G01230, NCED9, TOC64-III, AT1G28090, AT3G05900, AT1G44180, AT2G07550, AT3G47590,
TUA3, AT3G07440, AT4G13590, AT1G59453, AT3G29768, FIB, MSS3, AT3G24080, EMB3006, AT3G45310, AT4G29390, AT3G46186, AT2G11350, CKL2, AT3G24518, AT2G35080, CTF18, SFR6, AT4G16450, YUC5, AT1G35510, RPS15, CDF2, MBF1A, AT5G27770,
CYP71B29, HON4, AT2G19806, AT1G05330, GAF1, AT2G22122, AT1G52370, UPL4, AT1G35700, AGL55, PHB5, AT3G18350, AT3G27420, AT3G26430, CLE42, AT3G43330, PAP16, AT5G06125, AT1G32250, AT1G31690, AT1G10020, AT2G35330, AT5G50170, SCAMP2, AT1G75600,
ILL2, GEA6, AT1G26218, LHCB4.1, CYP81F3, AT2G29000, GAUT14, AT1G66235, AT4G37240, AT5G13070, AT4G26190, THE1, AT2G01560, AT1G50020, MYB69, AT5G02330, NF-YC8, RING1, ZPR2, AT5G11600, SK12, AT5G01660, P58IPK, AT5G27440, AT4G24730,
WRKY3, NAC046, AT5G42330, AT2G30630, AT2G14810, AT5G64830, AT1G62770, SK13, EMB2785, AT2G35200, MAP1B, AT5G46890, AT5G55900, AT3G08030, XTH3, AT1G66180, AT2G33420, AT2G39360, RLP30, AT5G41180, AT2G35920, AT5G16930, CGR3, AT1G30200, AT1G51230,
AT1G63560, AT1G13810, AT1G29550, AT4G34630, AT2G47540, AT3G03890, AT2G33650, AT5G43640, AT3G17640, AT4G14330, FLA13, AT1G53420, ACR10, AIL7, AT1G15870, AT4G18596, AT5G38240, GONST4, AT3G29300, AT5G46640, AT1G73740, CIP8, AT2G34160, SHM2, AT4G19430,
GDU4, CYP5, AT5G21940, CHX24, RR24, SAMC1, AT1G69910, AT2G39445, AT5G26630, AT3G47050, AT1G20065, BBX12, AT3G28510, AT4G16475, AT5G37160, PHI-1, AT1G03200, AT2G10020, LINC4, AT1G19376, AT2G32520, AT4G18180, PIP3, AT3G29577, AT5G53500,
COL5, CHX14, AT3G23540, AT5G05420, AT5G25930, GYRA, AT4G06547, AT1G69020, AT2G04570, AT1G42705, rps15ab, AT5G25420, AT1G50050, AT4G25030, AT3G28600, AT4G15450, EXO70H6, AT4G27810, AT2G47660, AT5G45720, AT4G06594, LACS3, AT1G14580, AT5G11720, PPa1,
ARI8, SSI2, AT3G51150, STM, TBL6, AtRZ-1c, LBD9, AT1G53110, AT2G47880, CSLA07, AT4G09875, PAP5, ADK2, PME5, MPK10, OCT2, AT1G72030, AT5G51800, KAT2, AT2G29670, RRP45a, AT3G24230, AT4G28770, AT5G40250, BRXL1,
AT4G16162, AT3G61560, AT1G58590, AT5G01670, ABCA2, AT4G12060, AT1G77580, Phox2, GRF13, BGLU27, AT1G26620, STIPL1, PP2-A4, AT1G47830, XI-I, GPCR, AGL41, AT2G04540, AT1G65000, AT4G27020, AT3G12930, NAP12, ARF9, AtPOT1a, PUM16,
AT4G21640, AT1G03730, LPR1, AT5G67410, FOLT1, MTM1, LDOX, CYCT1;2, PHOT1, AT5G08440, AT2G37650, AT2G37470, EXPA2, AT5G50970, AT5G28067, AT5G11090, AT5G22160, AT3G44450, AT1G17940, AT1G50680, AT3G51180, PPR2, AT1G21020, HEN4, AT1G60060,
AT5G52055, AT3G51120, AT3G15935, PP2C5, AT3G42155, AT1G04890, AT4G25835, SSL2, RUS4, AT5G23250, UBC22, AT1G17300, AT2G04770, AT3G02890, AT5G27950, AT5G40450, AT5G39430, HSP18.2, AT5G06130, SWEETIE, KDR, AT4G18940, AT2G22100, DRB2, BBX31,
AT4G29620, AT5G13845, FLR1, AT1G05990, ANAC087, AT1G20816, AT1G66480, THA1, AT5G23100, AT1G08870, AT4G31115, AT1G55450, POLA2, MYA2, AT4G29905, AT3G44840, AT3G05905, AT3G46170, AT5G49900, AT4G08347, SYN2, AT4G36700, AT5G13890, AT1G30600, AT5G03668,
AT5G03100, AT1G12100, AT3G28040, AT1G43120, AT3G46870, WTF9, FAP2, AT2G01610, CYP71A26, AT5G38790, AT5G12070, AT1G61850, AT2G40910, AT5G63820, AT2G22900, AT1G56640, AT1G74940, UTR6, RS40, YSL2, AT1G11670, AT1G27670, AT3G45720, NAT7, LCR36,
AT5G18430, AT1G74250, ARI1, AT2G14846, PDE320, AT5G33300, AT5G49140, SK7, BLH4, KIN1, AT1G48610, FLP, AT4G26730, AT5G52760, AT4G31985, AT4G27700, NOV, AT2G35880, WOX8, ALF5, AT2G37555, MIR166b, AT3G24750, AT5G08630, AT2G14115,
HIK, QWRF6, AT5G46820, AT5G13810, AT3G45210, AT5G27650, AT4G12731, AT4G21580, AT1G60400, AT2G24693, AT1G12800, MUG3, RST1, FLS3, AT2G30310, AT1G23037, AT3G60490, AT3G13350, CSY3, AT5G17073, AT3G45570, AT1G36210, CLPX, RIP4, AT4G00413,
AT5G13940, AT5G02021, AT4G05540, AT3G56140, RNS2, AT5G24460, AGL103, AT4G26490, AT4G36850, CR4, AT4G04440, AT4G13490, AT1G51035, GIS2, AT2G17880, AT5G02940, AT3G06770, AT2G32160, AT2G01250, SCAMP4, RBP45B, BT1, AT4G39420, AT5G45290, TCP4,
ACP2, AT5G27970, AT3G32250, AFO, AT3G04490, EDA9, AT4G10930, PIPK11, AT4G37830, AT5G49120, AT1G35960, UMAMIT29, RAB18, AT1G22980, TAS1C, CRT1b, AT5G65520, TET7, AT1G59790, AT3G55420, AT3G19460, NCED5, AT1G46336, AT2G16575, AT5G47550,
AT5G19880, AT2G27560, AT1G17130, AGL83, EMB1270, ARP2, HAT22, AT2G29610, AT5G52070, AT2G47610, AT1G26410, AT5G22170, ENODL14, AT3G50840, ELP2, AT4G35820, AT5G42910, MYB118, MYB107, AT3G11460, PYD4, AT5G17150, scpl40, AT3G53960, BGAL10,
AT4G22520, AT5G44730, AT5G51180, MVD1, RECA3, AT4G30410, AT1G52220, AT4G15520, AT3G56270, AT3G25260, PHO1, AT2G47550, AT1G09665, AT3G57780, AT1G06148, AT5G59410, GGH1, AT3G52957, MYB122, AT1G13530, AT4G02325, AT5G12880, AT1G16650, NRT2.3, AT1G49180,
PRP39-2, AT4G23215, KUP11, RDR1, PTR4, AT5G62400, PRMT6, ABCB12, AT5G17540, AT4G12917, LSF2, AT2G25720, CHX25, NAC085, ACLA-2, AT1G67270, AT2G07395, AT1G02150, AT4G40085, MEE66, AT4G39720, AT1G23390, LCR54, TCP3, PHYLLO,
AT1G33855, AT1G30190, ARSK1, GRP4, HIPP20, AT1G61840, AT2G01300, AT2G30766, AT2G40270, AT1G02570, AT1G63770, GH9A4, PSBQ-2, AT1G23160, AT1G71710, AT3G19790, AT5G11900, CYP79A3P, AT1G45236, AT4G31140, TADA, GA3OX2, BGAL2, AT2G10530, AT5G54240,
SIM, AT1G26920, AT4G33720, AAT1, ROF1, GLR2.4, AT5G49860, AT1G19968, AT5G12000, AT5G23600, CRK8, AT4G30150, CBF4, ILR3, AT3G28620, AT3G01830, AT5G38020, MSH2, CSLG3, ROPGEF1, AT3G09670, UREF, PSAE-1, AT4G33970, AT3G25910,
AT1G61890, MYBR1, AHL1, PLP9, AT1G04490, AT5G40605, NAC075, AT3G03680, PDIL1-2, AT4G09760, PSF2, PIL5, AT3G21680, AT5G66005, AT1G29320, GI, ERF5, AT5G62650, AT5G38920, AT2G48160, AT3G56250, AT4G32640, AT5G50450, AT4G16165, MAPKKK15,
CLE21, AT4G29550, SLK2, AT5G36090, AT4G14622, AT3G45700, LAC3, AT5G60050, SCRL9, UPP, AT5G45520, AT5G18550, BGLU35, AT3G10460, AT3G23600, AGL96, MAP65-1, CDG1, AT2G19160, LAC1, AT1G12330, AT2G02720, AT2G39240, AT3G33225, DAR7,
AT5G40960, AT5G56890, AT5G40470, AT5G38378, YUC9, ROP1, AT3G61840, AT2G19270, MIOX2, AT2G19730, KOR2, AT3G52040, AT5G44010, POK2, AT1G61670, SCRL15, AT1G67626, LUG, AT5G46900, GLR1.3, NGA3, AT1G73210, AT1G35770, AT4G15980, AT5G28070,
AT1G06090, AT1G10690, AT4G35110, DJ1C, AT1G80400, AT3G42245, AT4G07452, AT3G25495, AT3G48570, AT5G13440, EIR1, AT3G49650, GME, NCED4, GRF9, AT5G13030, AAP3, AT3G17450, AT1G73040, AT4G11990, PIRL6, AT2G43300, AT5G43066, AT1G21680, AT4G18375,
EXO70G1, AT3G43840, AT1G35420, ALDH10A9, WRKY53, AT1G55360, AT1G26190, AT5G44470, cpHsc70-2, NAGK, AT1G27750, AT1G36390, AT4G07340, scpl29, SDH7, TH7, AT1G70100, AT2G25970, AT4G00905, FBA1, AT1G47946, IPK1, GRF6, AT5G54095, AT3G61118,
AT2G32360, AT3G32029, AT5G60260, PCME, mSFC1, RPS15AD, IOS1, STN7, AT1G51750, E13L3, EXLA3, AT1G29950, AT1G34200, AT5G03377, AT2G21725, AT1G31875, AT5G09876, AT4G00580, AT2G18150, AT4G33160, AT3G56730, AT2G30710, CYCD7;1, AT1G45243, NAC086,
PNT1, ADF9, CHX6A, AT3G17060, AT3G48770, MPK3, AT4G01290, AT5G53815, AT3G54760, VCS, EMB3144, AT1G58643, TIFY10B, AT4G20820, AT1G11608, AT2G32970, AT4G34880, AT1G09060, AT2G13115, AT2G41178, JMT, AT4G29250, AT1G04625, HMGS, AT1G64050,
AT4G38700, WRKY8, MYB55, RPT1A, NHL1, AT3G11580, ARF19, IRT1, SGB1, nPAP, AT2G18630, AT1G13609, CEST, AT1G73770, AT5G28635, AT1G35200, AT2G40350, AT1G35183, AT4G14520, AT5G53205, AT2G16900, AT2G03300, RGL1, ABCG19, PRE5,
AT4G31570, AT3G50130, AT3G42810, VGD1, AT3G22510, AT3G27450, AT1G65570, AT2G03370, ABCC14, AT5G35805, PERK12, AT2G32280, AT1G73090, AT1G67590, XCT, AT1G16000, AT1G31258, AT5G16360, HSD5, MIR405a, AT4G26670, AT1G56530, AT5G28675, GATL2, AT1G46192,
AT4G16140, AT4G01650, AT2G12325, AT4G27560, EXPB5, AT1G33780, KT2/3, COQ3, SNF7.1, AT1G59780, AT1G19230, AT1G55200, AT5G44590, AT5G61260, AT1G53633, AT2G33585, AT4G18335, AT4G31350, PDIL1-5, AT3G63450, COP1, AT5G37870, SYN4, AT1G64142, PEP7,
AT1G23670, AT1G35990, RING, AT1G02080, AT4G02830, PANC, AT3G05410, HIP1, TSB1, AT2G30933, AT5G46200, AT2G24750, AT4G00130, PGSIP3, AT3G13770, AT1G76800, PCR11, ATMYC1, AT3G23270, AT3G45275, CLA1, TPPF, AT4G35655, AT5G59845, AT5G27395,
AT1G52343, AT3G21933, AT3G18300, SAG29, CNGC14, MBD5, SPC98, XRCC2, PI4K GAMMA 7, AT3G18230, AT1G76728, VAMP713, AT3G47560, AT2G28440, AT2G17410, AT1G24320, AT1G73110, AT1G66460, AT4G27790, CMT2, AT1G03610, AT2G28200, AT1G28160, AT1G10490, AT2G21905,
EMB3123, AT3G60810, AT2G38550, RLP23, RKD1, REV, AT5G51770, AT5G35380, AT2G32850, GUT1, AT5G53310, AT3G15110, AT2G31220, ICU2, AT4G26375, AT4G06597, AT1G05510, AT5G38975, UGT80B1, AT2G24280, PDH-E1 BETA, AT4G12750, MIR843, AT5G03640, CHI,
AT1G13970, AT1G74320, RIE1, AT3G23020, AT5G55830, AT2G25482, AT3G20640, ARAC5, AT5G56070, PTR6, AT1G68650, AT1G05150, AT1G11700, AT3G11770, emb2204, TCP8, AT2G46630, AT4G03950, AT1G04684, AT3G59200, AT3G61290, XBAT35, AT1G23030, AT5G01380, TASIR-ARF,
AT2G10000, PHT4;3, NUDT20, CK1, AT5G17500, NHX5, AT3G15490, AT4G28652, LHT2, AT1G33470, EMB1006, ATH13, AT1G12015, AT3G24480, UBC23, AT2G43800, EER5, AT2G15580, AT1G14390, AT4G34600, AT5G51400, AGO5, AT5G16567, ATMIN7, AT1G13850,
CHY1, AGL49, AT1G13730, AT3G52460, AT4G17850, AT5G03345, NUDT18, AT3G06590, PDH-E1 ALPHA, AT3G05400, AT4G10520, AT2G26692, AT4G30000, AT1G21140, AT1G27030, ENO1, AT1G72820, PERK6, NAGS2, RHA3B, AT2G15860, AT5G35960, AT1G23110, EMB976, AT3G22970
